chr5 11667797 11690081
Arabidopsis thaliana, miEAA, miRBase Cluster precursor

microRNAs (2):
- ath-MIR5643a
- ath-MIR854d
